facial neural crest
Mus musculus, Alliance of Genome Resources curated wild-type expression

Identifier: EMAPA:16311
Parent terms: part of head mesenchyme derived from neural crest
Aspect: anatomical structure

Genes expressed here (13):
- Fgf17 (fibroblast growth factor 17): (TS13, RT-PCR) PMID:23872235
- Fgf8 (fibroblast growth factor 8): (TS13, RT-PCR) PMID:23872235
- Crabp1 (cellular retinoic acid binding protein I): (TS14, RNA in situ) PMID:10662648
- Ihh (Indian hedgehog): (TS13, RT-PCR) PMID:23872235
- Gli1 (GLI-Kruppel family member GLI1): (TS13, RT-PCR) PMID:23872235
- Shh (sonic hedgehog signaling molecule): (TS13, RT-PCR) PMID:23872235
- Gli2 (GLI-Kruppel family member GLI2): (TS13, RT-PCR) PMID:23872235
- Ptch1 (patched 1): (TS13, RT-PCR) PMID:23872235
- Gli3 (GLI-Kruppel family member GLI3): (TS13, RT-PCR) PMID:23872235
- Sox10 (SRY (sex determining region Y)-box 10): (TS13, RNA in situ) PMID:12522767; (TS13, RNA in situ) PMID:12086465; 1 more
- Smo (smoothened, frizzled class receptor): (TS13, RT-PCR) PMID:23872235
- Ahnak (AHNAK nucleoprotein): (TS13, immunohistochemistry) PMID:11284963; (TS13, RNA in situ) PMID:11284963
- Dact1 (dishevelled-binding antagonist of beta-catenin 1): (TS13, RNA in situ) PMID:16278878
